GO term: glutathione specific gamma-glutamylcyclotransferase activity
Species: Gallus gallus
Database: Gene Ontology annotations
Description: Catalysis of the reaction: glutathione = 5-oxoproline + L-cysteinylglycine.
Identifier: GO:0061928
Parent terms: is a amidine-lyase activity
Aspect: molecular function
Evidence codes: IBA biological aspect of ancestor; IEA electronic annotation; ISS sequence or structural similarity

Genes annotated directly (2):
- CHAC1 (ChaC glutathione specific gamma-glutamylcyclotransferase 1): enables, IEA; IBA
- CHAC2 (ChaC cation transport regulator homolog 2): enables, IEA; IBA; ISS
